Organism: Homo sapiens
Source: LncTarD

Positively regulated targets (1):
- SIM2 (SIM bHLH transcription factor 2): Colorectal cancer, cancer progression(+); PMID 29964097

Regulator (lncRNA or gene): TMEM75 (long independently transcribed non-coding RNA 2912)
